# 1-alkylglycerophosphocholine O-acetyltransferase activity

Organism: Mus musculus
Source: Gene Ontology annotations
Aspect: molecular function
Evidence codes: IDA direct assay; IEA electronic annotation; ISO sequence orthology; ISS sequence or structural similarity

Catalysis of the reaction: 1-alkyl-sn-glycero-3-phosphocholine + acetyl-CoA = 1-alkyl-2-acetyl-sn-glycero-3-phosphocholine + CoA.

Genes annotated directly (3):
- Lpcat2 (lysophosphatidylcholine acyltransferase 2): enables, IDA PMID:17182612; IDA PMID:18285344; IEA; ISO
- Lpcat4 (lysophosphatidylcholine acyltransferase 4): enables, ISS; IEA; ISO
- Lpcat1 (lysophosphatidylcholine acyltransferase 1): enables, IDA PMID:18285344; IEA

Identifier: GO:0047192
Parent terms: is a O-acetyltransferase activity
